# single-stranded DNA helicase activity

Organism: Xenopus tropicalis
Source: Gene Ontology annotations
Aspect: molecular function
Evidence codes: IBA biological aspect of ancestor; IEA electronic annotation

Catalysis of the reaction: ATP + H2O = ADP + phosphate, in the presence of single-stranded DNA; drives the unwinding of a DNA helix.

Genes annotated directly (4):
- dna2 (DNA replication helicase/nuclease 2): enables, IEA
- helb (helicase (DNA) B): enables, IBA
- helq (helicase, POLQ like): enables, IBA
- wrnip1 (Werner helicase interacting protein 1): enables, IBA

Genes annotated directly: contributes to, IBA (8):
- mcm4 (minichromosome maintenance complex component 4)
- mcm9 (minichromosome maintenance 9 homologous recombination repair factor)
- mcm2 (minichromosome maintenance complex component 2)
- mcm7 (minichromosome maintenance complex component 7)
- zmcm3 (Putative ortholog of dNA replication licensing factor MCM3)
- chtf18 (chromosome transmission fidelity factor 18)
- mcm5 (minichromosome maintenance complex component 5)
- mcm8 (minichromosome maintenance 8 homologous recombination repair factor)

Further genes annotated to more specific terms (2):
- mcm6 (minichromosome maintenance complex component 6)
- mcm6.2 (minichromosome maintenance complex component 6 gene 2)

Identifier: GO:0017116
Synonyms: single-stranded DNA-dependent ATP-dependent DNA helicase activity; single-stranded DNA-dependent ATPase activity; ssDNA-dependent ATP-dependent DNA helicase activity; ssDNA-dependent ATPase activity
Parent terms: is a DNA helicase activity
Child terms with annotated genes: single-stranded 3'-5' DNA helicase activity (2)
